PFOCR Pathway Figure Associations 2024
Organism: Homo sapiens
Source: Harmonizome
Sets of genes/proteins extracted from pathway figures in research publications using optical character recognition, updated for 2024

PMC2843167__F7: HDAC2, MTA1, PCNA
  Summary of the findings presented here (Pathway Figure Optical Character Recognition, )
PMC3113646__F6: EIF4E, MTOR, PI3, TIMP2, TIMP3
  TGFBeta-and bleomycin-induced extracellular matrix synthesis is mediated through Akt and mammalian target of rapamycin (mTOR) (Pathway Figure Optical Character Recognition, )
PMC321455__F9: CDC42, PI3, RAC1, RHOA
  A model depicting the relationship between the p19Arf-p53 tumor suppressor pathway and the Rho GTPase signaling module in the regulation of cell proliferation and transformation (Pathway Figure Optical Character Recognition, )
PMC2858442__F3: C3, C6, CS
  Model of CD95-mediated signaling (Pathway Figure Optical Character Recognition, )
PMC3230307__F1: MLST8, MTOR, PTEN, RHEB, TSC1, TSC2
  Autophagy regulation (Pathway Figure Optical Character Recognition, )
PMC2744640__F4: MTIF2, NRF1, PGC, SP1, TFAM
  Regulation of Mitochondrial Respiratory Chain Biogenesis by Estrogens/Estrogen Receptors and Physiological, Pathological and Pharmacological Implications (Pathway Figure Optical Character Recognition, )
PMC3120937__F1: APC, CTNNB1, EGFR, LRP5, LRP6, MTOR
  Signalling pathways in oesophageal adenocarcinoma (Pathway Figure Optical Character Recognition, )
PMC10671169__F7: NLRP3, S1PR1, S1PR4, SMAD2, SMAD3, SMAD4
  NXC736 Attenuates Radiation-Induced Lung Fibrosis via Regulating NLRP3/IL-1B Signaling Pathway (Pathway Figure Optical Character Recognition, )
PMC3140648__F1: ARC, BDNF
  D1 receptor signaling cascades in striatonigral/direct pathway neurons (Pathway Figure Optical Character Recognition, )
PMC3221598__F3: APP, DCC, SRC
  Protease Regulation: The Yin and Yang of neural development and disease (Pathway Figure Optical Character Recognition, )
PMC3131053__F1: AGRP, NPY, POMC
  Differential involvement of IKKB/NFKB signaling in neurons of the hypothalamic arcuate nucleus in the pathogenesis of obesity and hypertension (Pathway Figure Optical Character Recognition, )
PMC3023199__F3: ALDH2, BCAT2, EHHADH, PCCA, TRO
  PPARG ligand treatments increase expression of mitochondria-associated metabolic pathways in adipose tissue (Pathway Figure Optical Character Recognition, )
PMC2907875__F8: BMP6, NRG1, RARB, SPRY1, STXBP6
  Estrogen and Xenoestrogens in Breast Cancer (Pathway Figure Optical Character Recognition, )
PMC2808458__F2: IL10, IRF7, MTOR, MYD88
  Toll-like receptor signaling in cell proliferation and survival (Pathway Figure Optical Character Recognition, )
PMC2920482__F1: IFNAR1, IFNAR2, IRF3, TRAF3, TYK2
  Detection of WNV and activation of IFNA/B genes and ISG according to the 2-step model (Pathway Figure Optical Character Recognition, )
PMC2807318__F8: MTOR, PDK1, RICTOR
  Summary of the AMPK and mTOR signaling pathways (Pathway Figure Optical Character Recognition, )
PMC2773833__F3: ATM, ATR, BAX, TF
  Drivers of senescence and therapeutic opportunities in WS and HGPs (Pathway Figure Optical Character Recognition, )
PMC2999341__F12: C2, C3, C7
  Regulatory PathRNet Only nodes that are close to P38 MAPK Signaling pathway or "S-7" are kept (distance<3) (Pathway Figure Optical Character Recognition, )
PMC2993798__F6: AKT1, INSR, PDK1, SGK1
  A conserved insulin signaling pathway in C (Pathway Figure Optical Character Recognition, )
PMC2718282__F8: MAL, MYD88, TLR1, TLR2, TLR6
  The role of Mal connecting PI3K to TLR2/6 (Pathway Figure Optical Character Recognition, )
PMC10487821__F9: APC, CTNNB1, GSK3B, LRP5, LRP6
  Activation of the Wnt/Beta-catenin signaling pathway via lithium released from the IPN-Li hydrogel (Pathway Figure Optical Character Recognition, )
PMC2748802__F18: ARC, NTS, SI
  Hypothesized descending pathway for translating emotional states or appetitive need for food, salt or water into goal-directed motor tasks (Pathway Figure Optical Character Recognition, )
PMC3092604__F1: C5, CERS3, KDSR, PC, SMS
  General scheme of the SBP in Tritryps (Pathway Figure Optical Character Recognition, )
PMC3064905__F3a: AR, THRA, THRB
  Genomic revelations of a mutualism: the pea aphid and its obligate bacterial symbiont (Pathway Figure Optical Character Recognition, )
PMC2819219__F7: DAP, FADD, TAB2
  Caspase Mediated Cleavage, IAP Binding and Ubiquitination: Linking Three Mechanisms Crucial for Drosophila NFKB Signaling (Pathway Figure Optical Character Recognition, )
PMC3148231__F12: CBL, IRS1, PTEN
  MicroRNA 144 Impairs Insulin Signaling by Inhibiting the Expression of Insulin Receptor Substrate 1 in Type 2 Diabetes Mellitus (Pathway Figure Optical Character Recognition, )
PMC2826040__F4: IFNAR1, STAT2, STAT4
  miR-200a is implicated in the type I interferon signaling pathway (Pathway Figure Optical Character Recognition, )
PMC3196058__F2: APC, CAD, GSK3B
  Dynamic Role of Beta-Catenin in Synaptic Plasticity (Pathway Figure Optical Character Recognition, )
PMC3250228__F3: ALDH1L1, CBS, CYP2E1, DHFR, MTHFR
  FOLATE-ALCOHOL AND CANCER PATHWAY HYPOTHESES (Pathway Figure Optical Character Recognition, )
PMC2699281__F2: BAX, MDM2, MDM4
  Appetite for destruction: E3 ubiquitin-ligase protection in cardiac disease (Pathway Figure Optical Character Recognition, )
